Organism: Homo sapiens
Source: GeneSigDB
Tissue: Leukemia
Study organism: Human
Platform: affy_HG-U95Av2
Source paper: PMID 15459216, TableA2c1

Genes (26):
PCSK7, SIK3, CASP1, PABPC4, UBE4A, DMXL2, DDX10, PICALM, BIRC2, APBB2, AHR, CTSK, CNR1, GSN, GLRA2, ATM, PRKCE, PPP2R1B, GRK3, TCEAL4, HS3ST1, FUT8, CSPG5, H2BC12, LPCAT1,
SLC4A7

Signature: Leukemia_Haslinger04_27genes
Table A2c. Genes differentially expressed in B-Cell Chronic Lymphocitic Leukemia Subgroups: -11q23
